Compound: JNJ-39758979
Species: Homo sapiens
Database: Probes & Drugs

Targets (4):
- HRH3 (histamine receptor H3): antagonist; biochemical pActivity 6.0; cellular pActivity 5.98
- HRH1 (histamine receptor H1): antagonist; biochemical pActivity 6.0
- HRH4 (histamine receptor H4): antagonist; biochemical pActivity 7.9; cellular pActivity 7.9
- HRH2 (histamine receptor H2): antagonist; biochemical pActivity 6.0
